melatonin biosynthetic process
Arabidopsis thaliana, Gene Ontology annotations

The chemical reactions and pathways resulting in the formation of melatonin (N-acetyl-5-methoxytryptamine).

Identifier: GO:0030187
Synonyms: melatonin anabolism; melatonin biosynthesis; melatonin formation; melatonin synthesis
Parent terms: is a melatonin metabolic process; is a indole-containing compound biosynthetic process; is a hormone biosynthetic process
Aspect: biological process
Evidence codes: IDA direct assay; IEA electronic annotation; IMP mutant phenotype

Genes annotated directly (4):
- AT1G26220 (Acyl-CoA N-acyltransferases (NAT) superfamily protein): involved in, IDA PMID:31698875; IMP PMID:31698875
- AT4G35160 (O-methyltransferase family protein): acts upstream of or within, IDA PMID:26484897 | involved in, IEA
- NSI (nuclear shuttle interacting): acts upstream of or within, IDA PMID:25250906 | acts upstream of or within positive effect, IMP PMID:29770489 | involved in, IMP PMID:33806011; IEA
- OMT1 (O-methyltransferase 1): acts upstream of or within, IDA PMID:25250906 | involved in, IEA
